Organism: Homo sapiens
Source: GTRD 20.06 (part 5 of 5)
Method: at least one ChIP-seq meta-cluster of the factor in the promoter, -1000 to +100 bp from the transcription start site

Bound genes, continued:
SEPTIN7P2, SEPTIN7P9, SEPTIN8, SEPTIN9, SERAC1, SERF2, SERGEF, SERHL, SERHL2, SERINC1, SERINC2, SERINC3, SERINC4, SERINC5, SERP1, SERPINB1, SERPINB5, SERPINB6, SERPINB8, SERPINE1, SERPINH1, SERPINI1, SERTAD1, SERTAD2, SERTAD3,
SERTAD3-AS1, SERTAD4, SESN1, SESN2, SESN3, SESTD1, SET, SETD1A, SETD2, SETD3, SETD4, SETD5, SETD6, SETD9, SETDB1, SETDB2, SETMAR, SETX, SEZ6, SEZ6L2, SF3A1, SF3A2, SF3A3, SF3B2, SF3B3,
SF3B4, SF3B5, SF3B6, SFI1, SFMBT2, SFN, SFR1, SFRP4, SFRP5, SFSWAP, SFT2D1, SFT2D2, SFT2D3, SFTA2, SFXN1, SFXN2, SFXN3, SGCA, SGCB, SGCE, SGK1, SGK3, SGMS1, SGMS2, SGO1,
SGO2, SGPP1, SGSM3, SGTB, SH2B1, SH2B2, SH2B3, SH2D3A, SH2D3C, SH2D4A, SH2D5, SH2D6, SH3BGR, SH3BGRL3, SH3BP1, SH3BP2, SH3BP5, SH3BP5L, SH3D19, SH3GL1, SH3GL2, SH3GL3, SH3GLB1, SH3GLB2, SH3PXD2A,
SH3PXD2A-AS1, SH3RF1, SH3RF2, SH3TC1, SH3TC2-DT, SH3YL1, SHANK1, SHARPIN, SHBG, SHC1, SHC4, SHCBP1, SHFL, SHISA5, SHISA7, SHISAL1, SHISAL2B, SHKBP1, SHLD1, SHLD2, SHMT1, SHOC2, SHPK, SHPRH, SHQ1,
SHTN1, SIAE, SIAH1, SIAH2, SIDT1, SIDT2, SIGIRR, SIGLEC6, SIGMAR1, SIK2, SIL1, SIM1, SIN3A, SIN3B, SINHCAF, SIPA1L3, SIRAL1, SIRAL2, SIRT1, SIRT2, SIRT3, SIRT4, SIRT5, SIRT6, SIRT7,
SIVA1, SIX2, SIX5, SKA1, SKA2, SKAP1, SKAP2, SKI, SKIC2, SKIC8, SKIDA1, SKIL, SKOR1, SKP1, SKP2, SLA, SLAIN2, SLBP, SLC10A7, SLC11A2, SLC12A4, SLC12A5, SLC12A5-AS1, SLC12A6, SLC12A7,
SLC12A9, SLC12A9-AS1, SLC14A1, SLC14A2, SLC15A4, SLC16A1, SLC16A12, SLC16A13, SLC16A3, SLC16A5, SLC16A6, SLC16A7, SLC17A3, SLC17A4, SLC17A7, SLC17A9, SLC19A1, SLC1A1, SLC1A3, SLC1A4, SLC1A5, SLC1A7, SLC20A1, SLC20A2, SLC22A20P,
SLC22A31, SLC22A4, SLC22A5, SLC23A1, SLC24A1, SLC24A4, SLC25A1, SLC25A10, SLC25A11, SLC25A13, SLC25A14, SLC25A15, SLC25A16, SLC25A19, SLC25A20, SLC25A21, SLC25A22, SLC25A23, SLC25A24, SLC25A25, SLC25A26, SLC25A27, SLC25A28, SLC25A29, SLC25A3,
SLC25A30, SLC25A32, SLC25A33, SLC25A34, SLC25A35, SLC25A36, SLC25A37, SLC25A38, SLC25A39, SLC25A4, SLC25A40, SLC25A42, SLC25A44, SLC25A45, SLC25A46, SLC25A48, SLC25A5, SLC25A5-AS1, SLC25A51, SLC25A53, SLC25A6, SLC26A11, SLC26A5, SLC26A6, SLC27A1,
SLC27A3, SLC27A4, SLC27A5, SLC28A2-AS1, SLC28A3, SLC29A2, SLC29A3, SLC2A1, SLC2A1-DT, SLC2A14, SLC2A3, SLC2A4, SLC2A4RG, SLC2A8, SLC2A9, SLC30A1, SLC30A4, SLC30A5, SLC30A6, SLC30A6-DT, SLC30A7, SLC30A9, SLC31A1, SLC31A2, SLC33A1,
SLC33A2, SLC34A3, SLC35A1, SLC35A2, SLC35A3, SLC35A4, SLC35A5, SLC35B1, SLC35B2, SLC35B3, SLC35B4, SLC35C1, SLC35D1, SLC35D2, SLC35D4, SLC35E1, SLC35E2B, SLC35E3, SLC35E4, SLC35F2, SLC35F3, SLC35F5, SLC35G1, SLC35G2, SLC35H1,
SLC36A1, SLC36A4, SLC37A1, SLC37A3, SLC37A4, SLC38A1, SLC38A10, SLC38A12, SLC38A2, SLC38A2-AS1, SLC38A3, SLC38A4, SLC38A4-AS1, SLC38A6, SLC38A9, SLC39A1, SLC39A11, SLC39A13, SLC39A14, SLC39A3, SLC39A4, SLC39A6, SLC39A7, SLC39A8, SLC3A2,
SLC40A1, SLC41A1, SLC41A2, SLC41A3, SLC41A3-AS1, SLC43A1, SLC43A2, SLC44A1, SLC44A2, SLC44A3, SLC46A1, SLC47A2, SLC48A1, SLC49A3, SLC49A4, SLC4A1, SLC4A11, SLC4A1AP, SLC4A2, SLC4A3, SLC4A7, SLC4A8, SLC4A8-AS1, SLC50A1, SLC52A1,
SLC52A2, SLC52A3, SLC5A4-AS1, SLC5A6, SLC60A1, SLC61A1, SLC66A1, SLC66A2, SLC66A3, SLC67A1, SLC67A1-AS, SLC67A2, SLC68A1, SLC6A12, SLC6A12-AS1, SLC6A15, SLC6A16, SLC6A17, SLC6A6, SLC6A8, SLC71A1, SLC71A2, SLC75A1, SLC7A1, SLC7A11,
SLC7A2, SLC7A5-AS1, SLC7A5P1, SLC7A6, SLC7A6OS, SLC7A7, SLC7A9, SLC8A2, SLC8B1, SLC9A1, SLC9A3-OT1, SLC9A5, SLC9A6, SLC9A7, SLC9A8, SLC9B1, SLC9B2, SLC9D1, SLCO2A1, SLCO3A1, SLCO4A1, SLCO4C1, SLCO5A1, SLCO5A1-AS1, SLF1,
SLF2, SLFN11, SLFN12L, SLFN5, SLMAP, SLN, SLPI, SLTM, SLU7, SLX4IP, SLX9, SMAD2, SMAD3, SMAD4, SMAD5, SMAD6, SMAD7, SMAGP, SMAP1, SMAP2, SMARCA2, SMARCA4, SMARCAL1, SMARCC1, SMARCD1,
SMARCD2, SMARCD3, SMC1A, SMC3, SMC5, SMC6, SMCHD1, SMCR8, SMDT1, SMG1, SMG1P1, SMG1P3, SMG1P5, SMG5, SMG6, SMG7, SMG7-AS1, SMG8, SMG9, SMIM1, SMIM10, SMIM10L1, SMIM10L2A, SMIM10L2B, SMIM12,
SMIM13, SMIM14, SMIM14-DT, SMIM15, SMIM19, SMIM2-AS1, SMIM20, SMIM24, SMIM26, SMIM29, SMIM29-AS1, SMIM30, SMIM36, SMIM5, SMIM7, SMKR1, SMPD1, SMPD2, SMPD3, SMPD4, SMPD4BP, SMPDL3B, SMS, SMTN, SMTNL2,
SMU1, SMUG1, SMURF2, SMYD2, SMYD4, SMYD5, SNAI1, SNAI2, SNAI3, SNAI3-AS1, SNAP23, SNAP29, SNAP47, SNAP91, SNAPC2, SNAPC3, SNAPC4, SNAPC5, SNAPIN, SNCA, SNCA-AS1, SNCAIP, SNCB, SNCG, SND1,
SNED1, SNF8, SNHG1, SNHG10, SNHG11, SNHG12, SNHG15, SNHG16, SNHG17, SNHG19, SNHG20, SNHG25, SNHG26, SNHG29, SNHG3, SNHG31, SNHG33, SNHG4, SNHG5, SNHG7, SNHG8, SNIP1, SNORA13, SNORA14B, SNORA16A,
SNORA17A, SNORA17B, SNORA21, SNORA24, SNORA24B, SNORA26, SNORA48, SNORA50C, SNORA54, SNORA57, SNORA59A, SNORA64, SNORA75, SNORA78, SNORD101, SNORD104, SNORD118, SNORD12C, SNORD13, SNORD1C, SNORD25, SNORD26, SNORD27, SNORD35B, SNORD37,
SNORD3J, SNORD43, SNORD45C, SNORD46, SNORD54, SNORD55, SNORD59A, SNORD60, SNORD84, SNORD95, SNPH, SNRK, SNRNP200, SNRNP25, SNRNP27, SNRNP48, SNRNP70, SNRPA, SNRPA1, SNRPA1-DT, SNRPB, SNRPB2, SNRPC, SNRPD1, SNRPD2,
SNRPD3, SNRPE, SNRPF, SNRPF-DT, SNRPN, SNTA1, SNTB1, SNTB2, SNTG2, SNTG2-AS1, SNU13, SNUPN, SNURF, SNX1, SNX10, SNX10-AS1, SNX11, SNX14, SNX15, SNX16, SNX17, SNX18, SNX19, SNX2, SNX21,
SNX22, SNX24, SNX25, SNX27, SNX29, SNX29P2, SNX3, SNX30, SNX30-DT, SNX33, SNX4, SNX5, SNX6, SNX7, SNX8, SNX9, SOAT1, SOBP, SOCS1, SOCS2, SOCS2-AS1, SOCS3, SOCS3-DT, SOCS4, SOCS5,
SOCS7, SOD1, SOD2, SON, SORBS1, SORBS3, SORCS2, SOS1, SOS2, SOWAHA, SOWAHC, SOX12, SOX13, SOX2-OT, SOX6, SOX8, SOX9-AS1, SP1, SP110, SP2, SP3, SP4, SP5, SP6, SP8,
SPA17, SPACA6, SPACA9, SPAG1, SPAG16, SPAG17, SPAG4, SPAG5, SPAG6, SPAG7, SPAG8, SPAG9, SPAST, SPATA1, SPATA13, SPATA17, SPATA18, SPATA2, SPATA20, SPATA24, SPATA33, SPATA4, SPATA7, SPATS2L, SPC24,
SPCS1, SPCS2, SPCS3, SPCS3-AS1, SPDL1, SPECC1, SPECC1-DT, SPECC1L, SPECC1L-ADORA2A, SPEF2, SPEG, SPEN, SPESP1, SPG11, SPG21, SPHK1, SPHK2, SPICE1, SPIN1, SPIN4, SPINK2, SPINT1, SPINT2, SPMIP4, SPMIP8,
SPN, SPNS1, SPNS3, SPOCD1, SPON2, SPOP, SPOPL, SPOUT1, SPP1, SPPL2A, SPPL2B, SPPL2C, SPPL3, SPR, SPRED1, SPRED2, SPRED3, SPRING1, SPRY1, SPRY2, SPRY4, SPRYD3, SPRYD4, SPRYD7, SPSB1,
SPSB3, SPSB4, SPTA1, SPTAN1, SPTB, SPTBN1, SPTBN4, SPTLC1, SPTLC2, SPTY2D1, SQLE, SQLE-DT, SQSTM1, SRA1, SRBD1, SRC, SRCAP, SRCAP-AS1, SRCIN1, SRD5A1, SRD5A3, SRD5A3-AS1, SREBF1, SREBF2, SREK1,
SREK1IP1, SRF, SRFBP1, SRGAP1, SRGAP3, SRGN, SRI, SRM, SRMS, SRP19, SRP54, SRP68, SRP72, SRP9, SRPK1, SRPK2, SRPK3, SRPRA, SRR, SRRD, SRRM1, SRRM2, SRRM2-AS1, SRRM3, SRRM5,
SRRT, SRSF1, SRSF10, SRSF11, SRSF2, SRSF3, SRSF4, SRSF5, SRSF6, SRSF7, SRSF9, SRXN1, SS18, SS18L1, SS18L2, SSBP1, SSBP2, SSBP3, SSBP4, SSC4D, SSC5D, SSH1, SSH2, SSH3, SSNA1,
SSR1, SSR2, SSR3, SSR4, SSR4P1, SSRP1, SSTR3, SSTR5, SSTR5-AS1, SSU72, SSU72-AS1, SSX2IP, ST13, ST20, ST20-MTHFS, ST3GAL1, ST3GAL2, ST3GAL3, ST3GAL4, ST3GAL5, ST3GAL6, ST6GAL1, ST6GALNAC1, ST6GALNAC2, ST6GALNAC6,
ST7L, ST8SIA1, ST8SIA2, ST8SIA4, STAB1, STAC, STAC2, STAG1, STAG1-DT, STAG2, STAG3L3, STAG3L4, STAG3L5P, STAM, STAM2, STAMBP, STAMBPL1, STAP2, STARD10, STARD3, STARD3NL, STARD4, STARD4-AS1, STARD5, STARD6,
STARD7, STARD9, STAT1, STAT2, STAT3, STAT4, STAT5A, STAT6, STAU1, STAU2, STC2, STEAP3, STIL, STIM1, STIM2, STIM2-AS1, STIMATE, STIMATE-MUSTN1, STING1, STIP1, STK10, STK11, STK11IP, STK16, STK17A,
STK17B, STK24, STK25, STK26, STK3, STK32A, STK32B, STK32C, STK35, STK38, STK38L, STK4, STK4-DT, STK40, STKLD1, STMN1, STMN3, STMP1, STOM, STOML1, STOML2, STON1, STON1-GTF2A1L, STON2, STOX1,
STPG1, STPG2, STRA6, STRADA, STRADB, STRC, STRN, STRN3, STRN4, STT3A, STT3A-AS1, STUB1, STUM, STX10, STX11, STX12, STX16, STX16-NPEPL1, STX18, STX18-AS1, STX1A, STX1B, STX3, STX4, STX5-DT,
STX6, STX7, STX8, STXBP1, STXBP2, STXBP3, STXBP4, STXBP5, STXBP5-AS1, STXBP5L, STYK1, STYX, STYXL1, SUB1, SUCLA2, SUCLA2-AS1, SUCLG2, SUCLG2-DT, SUCO, SUDS3, SUFU, SUGCT, SUGP2, SUGT1, SUGT1-DT,
SUGT1P3, SUGT1P4-STRA6LP, SUGT1P4-STRA6LP-CCDC180, SULF1, SULT1C2P2, SULT1C4, SULT2B1, SUMF2, SUMO1, SUMO2, SUMO3, SUN1, SUN2, SUPT16H, SUPT20H, SUPT3H, SUPT4H1, SUPT5H, SUPT6H, SUPT7L, SUPV3L1, SURF1, SURF2, SURF4, SURF6,
SUSD1, SUSD3, SUSD5, SUSD6, SUV39H2, SV2A, SV2B, SV2C, SVBP, SVIL, SVIL-AS1, SVIP, SVOP, SVOPL, SWI5, SWSAP1, SWT1, SYAP1, SYBU, SYCE1L, SYCE2, SYCE3, SYCN, SYDE2, SYF2,
SYK, SYMPK, SYN1, SYN3, SYNC, SYNCRIP, SYNE1, SYNE2, SYNGAP1, SYNGR1, SYNGR2, SYNGR3, SYNGR4, SYNJ1, SYNJ2, SYNM, SYNPO, SYNPO2, SYNPO2L, SYNPO2L-AS1, SYNRG, SYP, SYPL1, SYS1, SYS1-DBNDD2,
SYT1, SYT14, SYT15, SYT17, SYT2, SYT5, SYT6, SYT7, SYTL1, SYTL2, SYTL3, SYTL4, SYVN1, SZRD1, SZT2, TAB1, TACC1, TACC2, TACC3, TACO1, TADA1, TADA2A, TADA2B, TADA3, TAF10,
TAF11, TAF12, TAF13, TAF15, TAF1B, TAF1C, TAF1D, TAF2, TAF3, TAF4, TAF4B, TAF5, TAF5L, TAF6, TAF6L, TAF7, TAF8, TAF9, TAF9B, TAFA2, TAFAZZIN, TAGAP-AS1, TAGLN2, TAL1, TALDO1,
TAMALIN, TAMM41, TANC1, TANGO2, TANK, TAOK1, TAOK2, TAOK3, TAP1, TAPBP, TAPT1, TAPT1-AS1, TARBP2, TARDBP, TARS1, TARS2, TAS1R1, TASOR2, TASP1, TAT-AS1, TATDN1, TATDN2, TATDN3, TBC1D10A, TBC1D10B,
TBC1D10C, TBC1D13, TBC1D14, TBC1D15, TBC1D16, TBC1D17, TBC1D19, TBC1D2, TBC1D20, TBC1D22A, TBC1D23, TBC1D24, TBC1D25, TBC1D2B, TBC1D30, TBC1D31, TBC1D32, TBC1D8, TBC1D9, TBCA, TBCB, TBCC, TBCCD1, TBCD, TBCEL,
TBK1, TBL1X, TBL1XR1, TBL2, TBL3, TBP, TBPL1, TBX1, TBX18, TBX2, TBX21, TBX6, TBXA2R, TBXAS1, TC2N, TCAF1, TCAIM, TCAM1P, TCAP, TCEA1, TCEA2, TCEANC2, TCF12, TCF23, TCF25,
TCF3, TCF4, TCF7, TCF7L2, TCFL5, TCHP, TCIRG1, TCOF1, TCP1, TCP11L1, TCP11L2, TCTN1, TCTN3, TDG, TDH, TDP1, TDP2, TDRD10, TDRD3, TDRD7, TDRG1, TDRP, TEAD1, TEAD2, TEAD3,
TEAD4, TEC, TECPR1, TECPR2, TECR, TEDC1, TEDC2, TEDC2-AS1, TEF, TEFM, TEN1, TEN1-CDK3, TENT4A, TENT4B, TENT5A, TENT5B, TENT5C, TENT5C-DT, TEP1, TEPSIN, TERF1, TERF2, TES, TESC, TESK1,
TESK2, TESMIN, TESPA1, TET3, TEX10, TEX14, TEX2, TEX22, TEX261, TEX264, TEX30, TEX38, TEX41, TEX48, TFAM, TFAP2A, TFAP2C, TFAP4, TFB1M, TFCP2, TFDP1, TFDP2, TFE3, TFEB, TFIP11,
TFIP11-DT, TFPT, TFR2, TFRC, TGFB1, TGFB1I1, TGFBI, TGFBR1, TGFBR2, TGFBR3, TGFBR3L, TGIF1, TGIF2, TGM2, TGOLN2, TGS1, TH2LCRR, THADA, THAP1, THAP10, THAP11, THAP12, THAP2, THAP3, THAP4,
THAP6, THAP7, THAP7-AS1, THAP8, THAP9, THAP9-AS1, THBD, THBS3, THBS3-AS1, THEM4, THEM5, THEM6, THG1L, THNSL1, THNSL2, THOC1, THOC2, THOC5, THOC6, THOC7, THRA, THRAP3, THRB, THSD1, THSD4,
THTPA, THUMPD1, THUMPD3, THUMPD3-AS1, THY1, THYN1, TIA1, TIAF1, TIAL1, TIALD, TIAM1, TIAM2, TICAM2, TICRR, TIFA, TIGAR, TIGD1, TIGD4, TIGD5, TIGD6, TIGD7, TIMCC, TIMM10, TIMM10B, TIMM13,
TIMM17A, TIMM17B, TIMM21, TIMM22, TIMM29, TIMM44, TIMM50, TIMM8A, TIMM8B, TIMM9, TIMMDC1, TIMP1, TIMP3, TINAGL1, TINCR, TINF2, TIPARP, TIPE1, TIPE3, TIPIN, TIPRL, TIRAP, TJAP1, TJP1, TJP2,
TJP3, TK1, TK2, TKFC, TKT, TLCD1, TLCD2, TLCD3A, TLCD3B, TLCD4, TLCD4-RWDD3, TLDC2, TLE1, TLE1-DT, TLE2, TLE3, TLE4, TLE5, TLE6, TLK1, TLK2, TLN1, TLN2, TLR1, TLR3,
TLR4, TLR5, TLR6, TLX3, TM2D1, TM2D2, TM2D3, TM4SF19, TM4SF19-AS1, TM6SF1, TM7SF3, TM9SF1, TM9SF3, TMA16, TMA7, TMBIM1, TMBIM4, TMBIM6, TMC4, TMC5-AS1, TMC6, TMC8, TMCC1, TMCC1-DT, TMCC2,
TMCC3, TMCO1, TMCO4, TMCO6, TMED1, TMED10, TMED3, TMED4, TMED5, TMED6, TMED7, TMED7-TICAM2, TMED9, TMEFF1, TMEM101, TMEM102, TMEM105, TMEM107, TMEM108, TMEM109, TMEM11, TMEM11-DT, TMEM115, TMEM116, TMEM120A,
TMEM120B, TMEM121B, TMEM123, TMEM123-DT, TMEM125, TMEM126A, TMEM126B, TMEM127, TMEM128, TMEM129, TMEM130, TMEM131, TMEM131L, TMEM132B, TMEM132E, TMEM134, TMEM138, TMEM141, TMEM143, TMEM144, TMEM147, TMEM147-AS1, TMEM14A, TMEM14B, TMEM14B-DT,
TMEM14C, TMEM150A, TMEM158, TMEM161B, TMEM161B-DT, TMEM163, TMEM164, TMEM165, TMEM167A, TMEM167B, TMEM167B-DT, TMEM168, TMEM170A, TMEM170B, TMEM171, TMEM175, TMEM179B, TMEM18, TMEM18-DT, TMEM181, TMEM182, TMEM183A, TMEM184B, TMEM184B-AS1, TMEM185B,
TMEM186, TMEM187, TMEM190, TMEM191A, TMEM191C, TMEM198, TMEM198B, TMEM200A, TMEM200B, TMEM201, TMEM203, TMEM204, TMEM205, TMEM208, TMEM209, TMEM216, TMEM217, TMEM218, TMEM219, TMEM220, TMEM220-AS1, TMEM221, TMEM222, TMEM223, TMEM229A,
TMEM230, TMEM231, TMEM232, TMEM233, TMEM234, TMEM237, TMEM242, TMEM243, TMEM245, TMEM248, TMEM25, TMEM250, TMEM253, TMEM254, TMEM255A, TMEM255B, TMEM256, TMEM258, TMEM259, TMEM260, TMEM263, TMEM263-DT, TMEM266, TMEM267, TMEM268,
TMEM274P, TMEM278, TMEM30A-DT, TMEM33, TMEM35B, TMEM37, TMEM38A, TMEM39A, TMEM39B, TMEM40, TMEM41A, TMEM41B, TMEM42, TMEM43, TMEM44, TMEM45A, TMEM47, TMEM50A, TMEM50B, TMEM51, TMEM51-AS1, TMEM52, TMEM53, TMEM54, TMEM59,
TMEM59L, TMEM60, TMEM62, TMEM63B, TMEM63C, TMEM64, TMEM65, TMEM68, TMEM69, TMEM70, TMEM74, TMEM74B, TMEM79, TMEM86B, TMEM87A, TMEM87B, TMEM9, TMEM91, TMEM92, TMEM94, TMEM97, TMEM9B, TMLHE, TMOD2, TMOD3,
TMOD4, TMPO, TMPPE, TMPRSS11F, TMPRSS12, TMPRSS4, TMPRSS9, TMSB10, TMSB15B, TMSB4X, TMT1A, TMT1B, TMTC2, TMTC3, TMTC4, TMUB1, TMUB2, TMX3, TMX4, TNFAIP1, TNFAIP3, TNFAIP8, TNFRSF10A-DT, TNFRSF10B, TNFRSF10D,
TNFRSF11A, TNFRSF12A, TNFRSF14, TNFRSF18, TNFRSF19, TNFRSF21, TNFRSF25, TNFRSF6B, TNFSF12, TNFSF12-TNFSF13, TNFSF9, TNIK, TNIP1, TNIP2, TNK1, TNK2, TNKS, TNNC1, TNNC2, TNNI3, TNNT1, TNNT3, TNPO1, TNPO2, TNPO3,
TNRC18, TNRC6A, TNRC6B, TNRC6C, TNRC6C-AS1, TNS1, TNS2-AS1, TNS3, TNS4, TNXB, TOB1, TOB1-AS1, TOB2, TOE1, TOGARAM1, TOLLIP, TOLLIP-DT, TOM1, TOM1L2, TOMM20, TOMM20L, TOMM22, TOMM34, TOMM40, TOMM40L,
TOMM5, TOMM6, TOMM7, TONSL, TOP1, TOP1MT, TOP2B, TOP3A, TOP3B, TOP6BL, TOPBP1, TOR1A, TOR1AIP1, TOR1AIP2, TOR1B, TOR2A, TOX2, TOX4, TP53, TP53BP1, TP53I13, TP53I3, TP53INP1, TP53INP2, TP53RK,
TP53TG5, TP73, TPBG, TPBGL, TPCN1, TPCN2, TPD52, TPD52L1, TPD52L2, TPGS1, TPGS2, TPH2, TPI1, TPI1P2, TPK1, TPM1, TPM3, TPM3P9, TPM4, TPMT, TPP1, TPPP, TPPP3, TPR, TPRA1,
TPRG1L, TPRKB, TPRKBP2, TPRN, TPRXL, TPSG1, TPSP2, TPST1, TPST2, TPT1, TPTE2-AS1, TRA2A, TRA2B, TRABD, TRABD-AS1, TRABD2B, TRADD, TRAF1, TRAF2, TRAF3IP2-AS1, TRAF4, TRAF6, TRAF7, TRAFD1, TRAIP,
TRAJ56, TRAJ57, TRAK1, TRAK2, TRAM1, TRAM2, TRAM2-AS1, TRAP1, TRAPPC1, TRAPPC10, TRAPPC11, TRAPPC12, TRAPPC14, TRAPPC2, TRAPPC2B, TRAPPC2L, TRAPPC3, TRAPPC4, TRAPPC5, TRAPPC6A, TRAPPC6B, TRARG1, TRAV8-1, TRAV8-6, TRCR1,
TRD-AS1, TRDMT1, TREML2, TRERF1, TREX1, TREX2, TRGJP1, TRIAP1, TRIB1, TRIB2, TRIB3, TRIM10, TRIM11, TRIM13, TRIM14, TRIM21, TRIM22, TRIM24, TRIM25, TRIM27, TRIM29, TRIM33, TRIM35, TRIM36, TRIM37,
TRIM38, TRIM39, TRIM40, TRIM41, TRIM46, TRIM47, TRIM52, TRIM56, TRIM58, TRIM59, TRIM59-IFT80, TRIM61, TRIM62, TRIM65, TRIM67, TRIM69, TRIM7, TRIM9, TRIO, TRIOBP, TRIP10, TRIP11, TRIP12, TRIP13, TRIP4,
TRIP6, TRIQK, TRIR, TRMO, TRMT1, TRMT10A, TRMT10B, TRMT11, TRMT112, TRMT13, TRMT1L, TRMT2A, TRMT2B, TRMT44, TRMT5, TRMT6, TRMT61A, TRMT61B, TRMT9B, TRMU, TRNAU1AP, TRNT1, TRO, TRPA1, TRPC1,
TRPC2, TRPC4, TRPM1, TRPM4, TRPM6, TRPT1, TRPV2, TRPV3, TRRAP, TRUB1, TRUB2, TSACC, TSC1, TSC2, TSC22D1, TSC22D1-AS1, TSC22D2, TSC22D3, TSC22D4, TSEN15, TSEN2, TSEN34, TSEN54, TSFM, TSG101,
TSGA10, TSHZ1, TSHZ2, TSHZ3, TSKU, TSKU-AS1, TSLIG1, TSLIG2, TSLIG3B, TSLIG3C, TSLP, TSN, TSNARE1, TSNAX, TSNAX-DISC1, TSNAX-DT, TSNAXIP1, TSPAN10, TSPAN13, TSPAN14, TSPAN15, TSPAN16, TSPAN17, TSPAN18, TSPAN3,
TSPAN31, TSPAN32, TSPAN33, TSPAN4, TSPAN5, TSPAN8, TSPAN9, TSPO, TSPO2, TSPOAP1, TSPOAP1-AS1, TSPYL2, TSPYL4, TSR1, TSR3, TSSC2, TSSC4, TSSK3, TSSK6, TST, TSTD1, TTBK2, TTC1, TTC12, TTC12-DT,
TTC13, TTC14, TTC14-DT, TTC16, TTC17, TTC19, TTC21A, TTC21B, TTC23, TTC23L, TTC23L-AS1, TTC27, TTC28, TTC28-AS1, TTC3, TTC31, TTC32, TTC33, TTC34, TTC36-AS1, TTC38, TTC39A, TTC39B, TTC4, TTC5,
TTC9C, TTF1, TTF2, TTI1, TTI2, TTK, TTL, TTLL1, TTLL11, TTLL12, TTLL13, TTLL3, TTLL4, TTLL6, TTLL7, TTLL9, TTPAL, TTYH1, TTYH2, TTYH3, TUBA1A, TUBA1B, TUBA1C, TUBA3FP, TUBA4A,
TUBB, TUBB2A, TUBB3, TUBB4A, TUBB4B, TUBG1, TUBG2, TUBGCP2, TUBGCP3, TUBGCP6, TUFM, TUFT1, TULP3, TUSC2, TUSC3, TUT1, TUT4, TUT7, TVP23A, TVP23B, TVP23C, TVP23C-CDRT4, TWF1, TWF2, TWF2-DT,
TWSG1, TWSG1-DT, TXLNA, TXLNG, TXLNGY, TXN, TXN2, TXNDC11, TXNDC12, TXNDC16, TXNDC17, TXNDC5, TXNDC9, TXNIP, TXNL1, TXNL4A, TXNL4B, TXNRD1, TXNRD2, TYK2, TYMS, TYRO3, TYSND1, TYW1B, TYW3,
TYW5, U2AF1, U2AF1L4, U2AF2, U2SURP, U2SURP-AS1, U47924.2, U62317.1, U73169.1, UACA, UAP1, UAP1L1, UBA1, UBA2, UBA3, UBA5, UBA52, UBA6, UBA6-DT, UBAC1, UBALD1, UBAP1, UBAP2, UBASH3A, UBASH3B,
UBB, UBC, UBE2A, UBE2B, UBE2C, UBE2D1, UBE2D2, UBE2D3, UBE2E1, UBE2F, UBE2F-SCLY, UBE2G1, UBE2G2, UBE2H, UBE2I, UBE2J1, UBE2J2, UBE2K, UBE2L3, UBE2L5, UBE2M, UBE2N, UBE2O, UBE2Q1, UBE2Q2,
UBE2Q2P1, UBE2Q2P13, UBE2R2, UBE2S, UBE2V1, UBE2V1P10, UBE2V1P4, UBE2V2, UBE2V2P4, UBE2W, UBE2Z, UBE3A, UBE3B, UBE3C, UBE3D, UBE4B, UBFD1, UBIAD1, UBL3, UBL4A, UBL5, UBL7, UBL7-DT, UBP1, UBQLN1,
UBQLN1-AS1, UBQLN2, UBQLN4, UBR2, UBR3, UBR4, UBR7, UBTD1, UBTD2, UBTF, UBXN1, UBXN10, UBXN10-AS1, UBXN2A, UBXN2B, UBXN4, UBXN6, UBXN8, UCHL1-DT, UCHL3, UCHL5, UCK1, UCK2, UCKL1, UCKL1-AS1,
UCN2, UCP2, UEVLD, UFC1, UFD1, UFD1-AS1, UFL1, UFM1, UFSP1, UFSP2, UGCG, UGDH, UGDH-AS1, UGGT1, UGGT2, UGP2, UGT8, UHMK1, UHRF1, UHRF2, UIMC1, ULBP1, ULBP2, ULBP3, ULK1,
ULK3, ULK4, UMODL1, UNC119, UNC13A, UNC13B, UNC13D, UNC45A, UNC50, UNC5A, UNC5B, UNC5B-AS1, UNC5C, UNC93B1, UNG, UNK, UNKL, UNKL-AS1, UPF1, UPF2, UPF3A, UPK1A, UPK3B, UPP1, UPP2,
UPRT, UQCC1, UQCC4, UQCC6, UQCR10, UQCRC1, UQCRC2, UQCRFS1-DT, UQCRH, UQCRQ, URB1, URB2, URGCP, URGCP-MRPS24, URI1, URM1, UROD, UROS, USB1, USE1, USF1, USF2, USF3, USH1G, USP1,
USP10, USP11, USP12, USP13, USP14, USP15, USP2, USP2-AS1, USP20, USP22, USP24, USP25, USP27X, USP27X-DT, USP3, USP3-AS1, USP30, USP31, USP32, USP33, USP34, USP34-DT, USP35, USP36, USP37,
USP38, USP38-DT, USP39, USP4, USP40, USP43, USP44, USP45, USP47, USP48, USP49, USP5, USP53, USP54, USP6NL, USP7, USP8, USP9X, USPL1, UST, UTF1, UTP14A, UTP15, UTP18, UTP23,
UTP3, UTP4, UTP6, UTRN, UTS2B, UVRAG, UVSSA, UXS1, UXT, UXT-AS1, VAC14, VAMP1, VAMP2, VAMP3, VAMP4, VAMP7, VAMP8, VANGL1, VANGL2, VAPA, VAPB, VARS1, VARS2, VASN, VASP,
VAT1, VAV1, VAV2, VAX2, VCAN, VCF1, VCL, VCP, VCPIP1, VCPKMT, VDAC1, VDAC2, VDAC3, VDR, VEGFA, VENTX, VEPH1, VEZF1, VEZT, VGF, VGLL4, VHL, VILL, VIM, VIM-AS1,
VIPAS39, VIPR2, VIRMA, VIRMA-DT, VKORC1, VKORC1L1, VLDLR, VLDLR-AS1, VMA12, VMA21, VMA22, VMAC, VMP1, VOPP1, VPS11, VPS13A, VPS13B, VPS13B-DT, VPS16, VPS18, VPS25, VPS26A, VPS26C, VPS28, VPS29,
VPS33A, VPS35, VPS35L, VPS36, VPS37A, VPS37B, VPS37C, VPS37D, VPS39, VPS45, VPS4A, VPS4B, VPS51, VPS52, VPS53, VPS72, VPS8, VPS9D1, VRK1, VRK2, VRK3, VRTN, VSIG10, VSIG10L, VSIR,
VSTM2B, VSTM2L, VTA1, VTI1A, VTI1B, VTN, VTRNA1-1, VTRNA1-2, VTRNA1-3, VWA1, VWA3B, VWA5B2, VWA7, VWA8, VWA8-AS1, VWDE, WAC, WAPL, WAPL-DT, WARS1, WARS2, WARS2-AS1, WASF1, WASF2, WASHC2A,
WASHC2C, WASHC2FP, WASHC3, WASHC4, WASHC5, WASL, WASL-DT, WBP1, WBP2, WBP2NL, WBP4, WDCP, WDFY1, WDFY2, WDHD1, WDPCP, WDR11, WDR11-DT, WDR12, WDR13, WDR18, WDR19, WDR20, WDR24, WDR25,
WDR26, WDR27, WDR31, WDR35, WDR35-DT, WDR36, WDR37, WDR38, WDR4, WDR41, WDR43, WDR44, WDR45, WDR45B, WDR46, WDR47, WDR48, WDR53, WDR54, WDR55, WDR59, WDR5B, WDR5B-DT, WDR6, WDR62,
WDR7, WDR70, WDR73, WDR74, WDR75, WDR76, WDR77, WDR81, WDR82, WDR83, WDR83OS, WDR86, WDR86-AS1, WDR87, WDR90, WDR93, WDTC1, WEE1, WEE2-AS1, WFDC2, WFDC21P, WFDC3, WHAMM, WHR1, WHSC1L2P,
WIPF2, WIPF3, WIPI1, WIPI2, WIZ, WNK1, WNT10A, WNT10B, WNT11, WNT2B, WNT6, WNT7A, WNT7B, WNT9A, WNT9B, WRAP53, WRAP73, WRN, WRNIP1, WSB1, WSB2, WSCD1, WSCD2, WT1, WT1-AS,
WTAP, WTIP, WWC2-AS1, WWC3, WWOX, WWP1, XAB2, XIST, XK, XKR4, XKR4-AS1, XKR6, XKR7, XKR9, XNDC1N, XPC, XPNPEP1, XPNPEP3, XPO1, XPO5, XPO6, XPO7, XPOT, XRCC1, XRCC2,
XRCC3, XRCC4, XRCC5, XRN2, XRRA1, XTBD1, XXYLT1, XYLB, YAE1, YAF2, YAP1, YAP1-DT, YARS1, YARS2, YBEY, YBX1, YBX2, YBX3, YDJC, YES1, YIF1A, YIF1B, YIPF1, YIPF2, YIPF3,
YIPF5, YJU2, YJU2B, YKT6, YLPM1, YME1L1, YPEL1, YPEL2, YPEL3, YPEL3-DT, YPEL4, YPEL5, YRDC, YTHDC1, YTHDC2, YTHDF1, YTHDF2, YTHDF3, YWHAB, YWHAE, YWHAG, YWHAH, YWHAH-AS1, YWHAQ, YWHAZ,
YY1, YY1AP1, Y_RNA, Z82244.2, Z85994.1, Z93241.1, Z94721.1, Z95114.4, Z97653.1, Z98752.4, Z99774.1, Z99943.1, ZAR1, ZAR1L, ZBED11, ZBED3-AS1, ZBED4, ZBED6, ZBED8L, ZBTB1, ZBTB10, ZBTB11, ZBTB11-AS1, ZBTB14, ZBTB16,
ZBTB18, ZBTB20, ZBTB22, ZBTB24, ZBTB25, ZBTB26, ZBTB35, ZBTB37, ZBTB4, ZBTB40, ZBTB41, ZBTB42, ZBTB43, ZBTB44, ZBTB44-DT, ZBTB45, ZBTB47, ZBTB48, ZBTB49, ZBTB6, ZBTB7A, ZBTB7B, ZBTB7C, ZBTB8A, ZBTB9,
ZC2HC1A, ZC2HC1C, ZC3H10, ZC3H11A, ZC3H12A, ZC3H12D, ZC3H13, ZC3H14, ZC3H18, ZC3H3, ZC3H4, ZC3H6, ZC3H7A, ZC3H7B, ZC3HAV1, ZC3HC1, ZC4H2, ZCCHC10, ZCCHC2, ZCCHC24, ZCCHC4, ZCCHC7, ZCCHC8, ZCCHC9, ZCRB1,
ZCWPW1, ZCWPW2, ZDHHC1, ZDHHC12, ZDHHC14, ZDHHC17, ZDHHC18, ZDHHC2, ZDHHC20, ZDHHC23, ZDHHC3, ZDHHC4, ZDHHC5, ZDHHC6, ZDHHC7, ZDHHC8, ZDHHC8BP, ZDHHC9, ZEB1, ZEB1-AS1, ZEB2, ZER1, ZFAND1, ZFAND2A, ZFAND2A-DT,
ZFAND2B, ZFAND3, ZFAND3-DT, ZFAND4, ZFAND5, ZFAND6, ZFAS1, ZFAT, ZFC3H1, ZFHX2, ZFHX3-AS1, ZFP1, ZFP14, ZFP28, ZFP28-DT, ZFP3-DT, ZFP30, ZFP36, ZFP36L1, ZFP36L2, ZFP37, ZFP41, ZFP62, ZFP64, ZFP69,
ZFP69B, ZFP82, ZFP90, ZFP91, ZFPL1, ZFR, ZFTA, ZFTRAF1, ZFX, ZFX-AS1, ZFYVE1, ZFYVE19, ZFYVE21, ZFYVE28, ZFYVE9, ZGPAT, ZGRF1, ZHX1, ZHX1-C8orf76, ZHX3, ZKSCAN1, ZKSCAN2, ZKSCAN2-DT, ZKSCAN3, ZKSCAN4,
ZKSCAN5, ZKSCAN8, ZMAT1, ZMAT3, ZMAT5, ZMIZ1, ZMIZ1-AS1, ZMIZ2, ZMPSTE24, ZMYM1, ZMYM2, ZMYM3, ZMYM5, ZMYM6, ZMYND12, ZMYND15, ZNF10, ZNF101, ZNF106, ZNF12, ZNF121, ZNF133, ZNF134, ZNF14, ZNF140,
ZNF142, ZNF143, ZNF143-AS1, ZNF146, ZNF148, ZNF155, ZNF160, ZNF165, ZNF169, ZNF174, ZNF175, ZNF18, ZNF180, ZNF181, ZNF184, ZNF19, ZNF195, ZNF20, ZNF205, ZNF207, ZNF211, ZNF212, ZNF213-AS1, ZNF217, ZNF219,
ZNF22-AS1, ZNF221, ZNF223, ZNF224, ZNF225, ZNF225-AS1, ZNF226, ZNF227, ZNF229, ZNF23, ZNF230, ZNF230-DT, ZNF232, ZNF232-AS1, ZNF233, ZNF234, ZNF235, ZNF236-DT, ZNF239, ZNF24, ZNF248, ZNF25, ZNF25-DT, ZNF250, ZNF251,
ZNF252P, ZNF252P-AS1, ZNF256, ZNF26, ZNF260, ZNF263, ZNF264, ZNF268, ZNF271P, ZNF274, ZNF276, ZNF277, ZNF28, ZNF280D, ZNF281, ZNF282, ZNF283, ZNF284, ZNF285, ZNF287, ZNF292, ZNF296, ZNF3, ZNF30, ZNF302,
ZNF304, ZNF311, ZNF316, ZNF318, ZNF319, ZNF321P, ZNF322, ZNF326, ZNF329, ZNF331, ZNF333, ZNF334, ZNF335, ZNF337, ZNF337-AS1, ZNF33B, ZNF341-AS1, ZNF345, ZNF35, ZNF350, ZNF354A, ZNF354C, ZNF362, ZNF367, ZNF37A,
ZNF382, ZNF383, ZNF384, ZNF385A, ZNF391, ZNF394, ZNF395, ZNF396, ZNF397, ZNF398, ZNF407, ZNF407-AS1, ZNF408, ZNF410, ZNF414, ZNF416, ZNF417, ZNF420, ZNF425, ZNF428, ZNF432, ZNF433, ZNF433-AS1, ZNF436, ZNF436-AS1,
ZNF438, ZNF44, ZNF440, ZNF441, ZNF443, ZNF445, ZNF446, ZNF449, ZNF45, ZNF451, ZNF460, ZNF460-AS1, ZNF461, ZNF467, ZNF470, ZNF470-DT, ZNF471, ZNF473, ZNF473-AS1, ZNF473CR, ZNF474, ZNF475, ZNF48, ZNF484, ZNF487,
ZNF488, ZNF490, ZNF491, ZNF497, ZNF500, ZNF501, ZNF503-AS2, ZNF511, ZNF511-PRAP1, ZNF512, ZNF516, ZNF516-AS1, ZNF516-DT, ZNF517, ZNF518A, ZNF524, ZNF525, ZNF526, ZNF527, ZNF528, ZNF528-AS1, ZNF529, ZNF529-AS1, ZNF530, ZNF540,
ZNF541, ZNF542P, ZNF543, ZNF544, ZNF546, ZNF547, ZNF548, ZNF549, ZNF550, ZNF552, ZNF554, ZNF555, ZNF557, ZNF558, ZNF559, ZNF559-ZNF177, ZNF561, ZNF561-AS1, ZNF562, ZNF564, ZNF565, ZNF566, ZNF566-AS1, ZNF567, ZNF568,
ZNF569, ZNF56P, ZNF57, ZNF570, ZNF571, ZNF571-AS1, ZNF572, ZNF573, ZNF574, ZNF576, ZNF577, ZNF579, ZNF580, ZNF581, ZNF582, ZNF582-DT, ZNF584, ZNF585A, ZNF585B, ZNF586, ZNF587, ZNF587B, ZNF593, ZNF594, ZNF594-DT,
ZNF596, ZNF597, ZNF598, ZNF599, ZNF606, ZNF606-AS1, ZNF607, ZNF608, ZNF609, ZNF611, ZNF613, ZNF614, ZNF615, ZNF616, ZNF621, ZNF622, ZNF623, ZNF627, ZNF628, ZNF629, ZNF638, ZNF639, ZNF641, ZNF644, ZNF646,
ZNF649, ZNF649-AS1, ZNF652, ZNF652-AS1, ZNF653, ZNF654, ZNF655, ZNF664, ZNF667, ZNF667-AS1, ZNF668, ZNF669, ZNF670, ZNF670-ZNF695, ZNF674, ZNF674-AS1, ZNF677, ZNF678, ZNF687, ZNF687-AS1, ZNF688, ZNF689, ZNF692, ZNF692-DT, ZNF696,
ZNF699, ZNF7, ZNF70, ZNF700, ZNF701, ZNF702P, ZNF703, ZNF706, ZNF708, ZNF709, ZNF71, ZNF710, ZNF721, ZNF736, ZNF74, ZNF740, ZNF746, ZNF747, ZNF747-DT, ZNF749, ZNF75A, ZNF75D, ZNF76, ZNF761, ZNF764,
ZNF765, ZNF766, ZNF767P, ZNF768, ZNF77, ZNF770, ZNF771, ZNF772, ZNF774, ZNF775, ZNF776, ZNF778, ZNF778-DT, ZNF780A, ZNF783, ZNF784, ZNF785, ZNF786, ZNF787, ZNF79, ZNF790, ZNF791, ZNF792, ZNF793, ZNF793-AS1,
ZNF799, ZNF8, ZNF8-DT, ZNF8-ERVK3-1, ZNF800, ZNF805, ZNF808, ZNF813, ZNF814, ZNF816, ZNF816-ZNF321P, ZNF821, ZNF823, ZNF827, ZNF829, ZNF83, ZNF830, ZNF836, ZNF837, ZNF839, ZNF84, ZNF84-DT, ZNF841, ZNF843, ZNF845,
ZNF850, ZNF850-DT, ZNF852, ZNF860, ZNF862, ZNF865, ZNF875, ZNF878, ZNF879, ZNF880, ZNF888, ZNF891, ZNF892, ZNFX1, ZNG1A, ZNG1E, ZNHIT1, ZNHIT2, ZNHIT3, ZNHIT6, ZNRD2, ZNRF1, ZNRF2, ZNRF3, ZPBP,
ZPR1, ZRANB2, ZRANB2-DT, ZRSR2, ZSCAN10, ZSCAN12, ZSCAN16-AS1, ZSCAN2, ZSCAN20, ZSCAN21, ZSCAN22, ZSCAN25, ZSCAN26, ZSCAN30, ZSCAN31, ZSCAN32, ZSCAN5A, ZSCAN5A-AS1, ZSCAN9, ZSWIM1, ZSWIM3, ZSWIM4, ZSWIM6, ZSWIM7, ZSWIM8,
ZSWIM9, ZWILCH, ZXDC, ZYG11A, ZYX, ZZEF1, ZZZ3

Factor: KLF1 (KLF transcription factor 1)
